Phenotype: Amelia
Organism: Homo sapiens
Source: Human Phenotype Ontology gene annotations
Congenital absence (aplasia) of one or more limbs.
Identifier: HP:0009827
Parent terms: is a Aplasia/hypoplasia of the extremities
Child terms with annotated genes: Tetraamelia (3); Amelia involving the upper limbs (4); Amelia involving the lower limbs (1)

Genes with this phenotype in their diseases (3):
- NSDHL (NAD(P) dependent 3-beta-hydroxysteroid dehydrogenase NSDHL): CHILD syndrome (ORPHA:139, occasional)
- RSPO2 (R-spondin 2): tetraamelia syndrome 2 (OMIM:618021, 7/7)
- TBX4 (T-box transcription factor 4): autosomal recessive amelia (OMIM:601360)

Further genes annotated to more specific terms (3):
- WNT3 (Wnt family member 3)
- TBX5 (T-box transcription factor 5)
- CDH11 (cadherin 11)
